Organism: Homo sapiens
Source: Enrichr library ARCHS4 TFs Coexp
Set type: genes whose expression correlates most with the named gene across public RNA-seq samples
Resource: http://amp.pharm.mssm.edu/archs4

Genes (299):
XBP1, CNOT12, POTEKP, SSH3, PTGER3, DEGS2, ATP8A2P1, PATJ, XG, RPL23, REEP5, NF1, GFRA1, CORO1B, TYW2, KRT19, VTCN1, ADAM15, PBX1, NBPF6, MACF1, ARHGEF38, RALGAPB, ATOSA, SULT1E1,
HID1, CELSR1, LURAP1L, MROH3P, PSMD8P1, KLF8, STUM, ESRP1, AP000769.1, ALDH3B2, ZNF552, CLMN, SLC25A24P1, TBX19, PTPRK, IRX3, TFAP2A, CYB561, AC005077.8, DSP, PLEKHA5, RGL2, DDR1, VPS13D, WDR26,
XPO6P1, SEC16A, PURB, TFAP2C, ZFX, SLC24A3, SLC9A2, MUC1, KYNU, RNF144B, BIRC6, TC2N, TFRC, ARHGEF37, ARHGEF12, RAB3D, ANXA9, LPP, KIAA1217, ST14, GSTM3, LRRC31, STC2, FRS2, PXMP4,
TPD52L1, PHF20L1, PSMB3, MYORG, CYP2T1P, EHF, DSTN, SERPINA6, GNMT, EEIG2, SCOCP1, SEMA3C, PPP1R14C, ZBED6, TMPRSS9, RHBDF1, EIF4G1, UBR5, TMEM132A, NCOA3, SHB, MLPH, PARD6B, RHOV, NECTIN4,
CTB-16J4.1, SPINT1, CDH1, PGCKA1, RP11-438E8.2, KLK8, TMPRSS13, ELAPOR1, MAN1B1, JUP, NBPF19, ATL3, TTC6, TBC1D9, NBPF7P, ERBB3, USP53, PGR, GRHL1, CTC-250P20.2, EMP2, PLK2, TRIL, NBPF4, PLEKHF2,
SPDEF, HOXC10, GPHRA, CD24, CTNND1, CYP4Z1, CLEC3A, SMG1, NCAM2, ARHGAP35, CLTC, ABCC11, RP11-154P18.2, TSC22D2, ZG16B, ADCY6, TTC39A, KCTD3, ZNF460, GRHL2, LRBA, AZGP1, SFT2D2, KCNK2, MGP,
PAK2, NBPF14, EPPK1, HOXC11, ARRDC1, SLC39A6, RBM12B, ARFGEF1, PLCG2, MED13L, WWP1, CANT1, ELF5, CASC3, AC234582.2, MSL1, RPL10AP5, KDM2A, DHTKD1, H2BC1, BNIPL, AHNAK, TMEM184A, CLDN1, IGSF3,
RPSAP41, GASK1A, ARFGEF2, SERBP1P3, MED13, GOLGB1, MIEN1, RABGAP1, DLG5, LRATD2, BLTP2, PAGE4, EPN3, SEL1L, VPS13B, CTTN, ESRP2, CTD-2336H13.1, GOLGA4, TMEM139, EVPL, MPP7, GREB1, CLDN4, IRX5,
TASOR2, SLC39A11, TGFB3, MYO5C, MBTPS1, EPHB3, PIP, PROM2, GSE1, ZNF736, APPBP2, DLG1, ZNF17, MAP3K1, SPTSSB, BRWD1, EFHD1, ELOBP4, ZNF80, YWHAEP7, ABCA12, KRT8, KIF16B, SYCP2, CPAMD8,
TDRD5, INHBB, ASAP1, PLEKHA6, CD46, THSD4, FOXA1, VDR, CRABP2, BCAS3, TMEM161BP1, C11orf52, FBXO32, KAZALD1, IL17RC, NEK10, CA12, GALNT6, SPG11, CYP4Z2P, GOLGA3, SACK1H, HOXC13, RASEF, ZBTB42,
SMG1P1, AC018442.1, WWC3, PTGFRN, NUMA1, ASH1L, TM9SF3, IQANK1, VAV3, TRPA1, RP11-216M21.1, LRRC1, AARD, ACOT6, DIP2B, RHPN1, MXRA5, OBP2B, TSPAN13, MAL2, PCDHB8, TSPYL5, ESR1, SLC40A1, RNF169,
EFNA1, ZNF217, SPTLC2, NOTCH2, SDC1, SOX9, SCUBE2, CREB3L4, PIEZO1, ERMP1, NBPF10, GPATCH2, ANKRD30A, ARHGAP32, MROH1, RDH10, NOTCH2NLA, TRPV6, IL6ST, CCDC6, UHMK1, SMIM14, GATA3, SLC22A23

Set: TRPS1 human tf ARCHS4 coexpression
